Organism: Drosophila melanogaster
Source: FlyBase phenotype annotations (phenotypic class, or the anatomical structure affected)

Genes whose perturbation gives this phenotype (1):
- vvl (ventral veins lacking): vvl<H599> PMID:12702660

Phenotype: abdominal desD neuron
Sensory neuron of abdominal dorsal campaniform sensillum dc2. Fasciculates with the intersegmental nerve (Campos-Ortega and Hartenstein, 1997).
Identifier: FBbt:00002345
Parent terms: is a desD neuron; is a larval abdominal intersegmental nerve neuron; is a larval abdominal nerve sensory neuron; is a sensory neuron of campaniform sensillum; is a abdominal sensory neuron
